Organism: Drosophila melanogaster
Source: FlyBase phenotype annotations (phenotypic class, or the anatomical structure affected)

Genes whose perturbation gives this phenotype (1):
- en (engrailed): en<αTub84B.PZ> PMID:9338778

Phenotype: haltere anterior compartment
Parts of the adult haltere which develop from the anterior compartment of the haltere disc.
Identifier: FBbt:00111566
Parent terms: is a compartment; part of haltere
